Organism: Homo sapiens
Source: Enrichr library Rare Diseases AutoRIF Gene Lists
Set type: genes associated with a disease
Resource: https://amp.pharm.mssm.edu/geneshot/

Genes (212):
ACE, KY, ICAM1, HP, CLC, EEA1, OMP, IL10, TOP2A, MYC, NAPB, VDAC1, TLR2, PRKN, NUCLEOLIN, DDX3X, MAVS, PYCARD, CCL19, GAPDH, CXCR4, F2, RAC1, CXCR1, C5,
IL17C, MARCO, MAK, CCL5, RAC2, IDS, HMGB1, STAR, BCR, HLA-A, CASP1, C3, SRI, CXCL9, LEP, FES, IDO1, PTGS1, F3, CFP, GAN, SMS, MAL, RAN, REN,
ATG3, CD34, CAST, MANEA, CXCL1, TAT, KIT, IL15, AMT, LAMP2, BORA, CXCL12, ORAI1, RAG1, MBP, KL, CCL7, NOS2, SARS1, DBP, IDE, TF, NPS, CA2, TLR9,
POLE, FOXP3, FST, CD163, PAM, CHAD, TLE5, SF1, BAD, UST, LAT, PIP, NLRC4, F11, CRP, GPT, CCL17, ADK, IL18, ITCH, CD40, KPNB1, CCL11, MSN, ZAN,
KIN, SCRIB, NAGA, MPO, AIM2, VWF, XK, OSCAR, G6PD, ANK1, C2, CCR5, FAS, POR, POLI, BOLL, NOTO, HAVCR1, HTRA1, IL33, INF2, DDT, SP2, TPR, RARA,
NTM, NMS, IL32, OTP, EMD, PGF, ALCAM, GDA, SMO, LIPA, GALE, IFNG, SRC, INVS, ADM, RPA4, ANG, GFAP, ARF1, PTGS2, POMC, ATR, NLRP3, CORIN, CD14,
CD69, COPB2, RELA, CXCR3, TLR3, CD1A, CD80, UNG, RHO, MIF, STAT3, POLL, RHOA, CD46, EHF, TG, CD2, DERA, SNCA, MIP, CALCA, CXCL2, TPM3, CCL2, STAT1,
TNF, MAG, CD1D, SP4, CD4, INS, HLA-DRB1, F5, AFP, FBN1, VILL, CD86, ARF6, MALL, ATF4, CHI3L1, NOD1, TGFB1, PALM, ABO, INHA, TNR, APC, MARS1, SKP1,
ADA, ATM, VEGFA, KDR, FRY, CD68, CCL3, GATA3, HMOX1, SACS, TLR4, CD83

Set: Typhus
